Organism: Homo sapiens
Source: miEAA, miRPathDB GO Biological process mature

microRNAs (24):
hsa-miR-1-3p, hsa-miR-125a-5p, hsa-miR-126-3p, hsa-miR-128-1-5p, hsa-miR-135a-5p, hsa-miR-185-5p, hsa-miR-200b-3p, hsa-miR-200c-3p, hsa-miR-206, hsa-miR-223-3p, hsa-miR-224-5p, hsa-miR-29a-3p, hsa-miR-34a-5p, hsa-miR-376c-3p, hsa-miR-429, hsa-miR-448, hsa-miR-451a, hsa-miR-487a-3p, hsa-miR-493-3p, hsa-miR-6132, hsa-miR-6836-5p, hsa-miR-8089, hsa-miR-9-5p, hsa-miR-92a-3p

microRNA set: regulation of neuron projection development
